Organism: Homo sapiens
Source: Enrichr library COMPARTMENTS Curated 2025
Set type: proteins located in a subcellular compartment
Resource: https://compartments.jensenlab.org/Search

Genes (102):
- GADD45GIP1 (GADD45G interacting protein 1)
- MPV17L2 (MPV17 mitochondrial inner membrane protein like 2)
- MRPL1 (mitochondrial ribosomal protein L1)
- MRPL10 (mitochondrial ribosomal protein L10)
- MRPL11 (mitochondrial ribosomal protein L11)
- MRPL12 (mitochondrial ribosomal protein L12)
- MRPL13 (mitochondrial ribosomal protein L13)
- MRPL14 (mitochondrial ribosomal protein L14)
- MRPL15 (mitochondrial ribosomal protein L15)
- MRPL16 (mitochondrial ribosomal protein L16)
- MRPL17 (mitochondrial ribosomal protein L17)
- MRPL18 (mitochondrial ribosomal protein L18)
- MRPL19 (mitochondrial ribosomal protein L19)
- MRPL20 (mitochondrial ribosomal protein L20)
- MRPL21 (mitochondrial ribosomal protein L21)
- MRPL23 (mitochondrial ribosomal protein L23)
- MRPL24 (mitochondrial ribosomal protein L24)
- MRPL3 (mitochondrial ribosomal protein L3)
- MRPL30 (mitochondrial ribosomal protein L30)
- MRPL32 (mitochondrial ribosomal protein L32)
- MRPL33 (mitochondrial ribosomal protein L33)
- MRPL34 (mitochondrial ribosomal protein L34)
- MRPL35 (mitochondrial ribosomal protein L35)
- MRPL36 (mitochondrial ribosomal protein L36)
- MRPL37 (mitochondrial ribosomal protein L37)
- MRPL38 (mitochondrial ribosomal protein L38)
- MRPL39 (mitochondrial ribosomal protein L39)
- MRPL4 (mitochondrial ribosomal protein L4)
- MRPL40 (mitochondrial ribosomal protein L40)
- MRPL41 (mitochondrial ribosomal protein L41)
- MRPL42 (mitochondrial ribosomal protein L42)
- MRPL43 (mitochondrial ribosomal protein L43)
- MRPL44 (mitochondrial ribosomal protein L44)
- MRPL45 (mitochondrial ribosomal protein L45)
- MRPL46 (mitochondrial ribosomal protein L46)
- MRPL47 (mitochondrial ribosomal protein L47)
- MRPL48 (mitochondrial ribosomal protein L48)
- MRPL49 (mitochondrial ribosomal protein L49)
- MRPL50 (mitochondrial ribosomal protein L50)
- MRPL51 (mitochondrial ribosomal protein L51)
- MRPL52 (mitochondrial ribosomal protein L52)
- MRPL53 (mitochondrial ribosomal protein L53)
- MRPL54 (mitochondrial ribosomal protein L54)
- MRPL55 (mitochondrial ribosomal protein L55)
- MRPL57 (mitochondrial ribosomal protein L57)
- MRPL58 (mitochondrial ribosomal protein L58)
- MRPL9 (mitochondrial ribosomal protein L9)
- MRPS18A (mitochondrial ribosomal protein S18A)
- MRPS30 (mitochondrial ribosomal protein S30)
- MTERF4 (mitochondrial transcription termination factor 4)
- NSUN3 (NOP2/Sun RNA methyltransferase 3)
- NSUN4 (NOP2/Sun RNA methyltransferase 4)
- RPL10A (ribosomal protein L10a)
- RPL10L (ribosomal protein L10 like)
- RPL11 (ribosomal protein L11)
- RPL12 (ribosomal protein L12)
- RPL13A (ribosomal protein L13a)
- RPL14 (ribosomal protein L14)
- RPL15 (ribosomal protein L15)
- RPL18 (ribosomal protein L18)
- RPL18A (ribosomal protein L18a)
- RPL19 (ribosomal protein L19)
- RPL21 (ribosomal protein L21)
- RPL22 (ribosomal protein L22)
- RPL23 (ribosomal protein L23)
- RPL23A (ribosomal protein L23a)
- RPL26 (ribosomal protein L26)
- RPL26L1 (ribosomal protein L26 like 1)
- RPL27 (ribosomal protein L27)
- RPL27A (ribosomal protein L27a)
- RPL28 (ribosomal protein L28)
- RPL29 (ribosomal protein L29)
- RPL3 (ribosomal protein L3)
- RPL30 (ribosomal protein L30)
- RPL31 (ribosomal protein L31)
- RPL32 (ribosomal protein L32)
- RPL34 (ribosomal protein L34)
- RPL35 (ribosomal protein L35)
- RPL35A (ribosomal protein L35a)
- RPL36 (ribosomal protein L36)
- RPL36A (ribosomal protein L36a)
- RPL36AL (ribosomal protein L36a like)
- RPL37 (ribosomal protein L37)
- RPL37A (ribosomal protein L37a)
- RPL38 (ribosomal protein L38)
- RPL39 (ribosomal protein L39)
- RPL39L (ribosomal protein L39 like)
- RPL3L (ribosomal protein L3 like)
- RPL4 (ribosomal protein L4)
- RPL41 (ribosomal protein L41)
- RPL5 (ribosomal protein L5)
- RPL6 (ribosomal protein L6)
- RPL7 (ribosomal protein L7)
- RPL7A (ribosomal protein L7a)
- RPL7L1 (ribosomal protein L7 like 1)
- RPL8 (ribosomal protein L8)
- RPL9 (ribosomal protein L9)
- RPLP0 (ribosomal protein lateral stalk subunit P0)
- RPLP1 (ribosomal protein lateral stalk subunit P1)
- RPLP2 (ribosomal protein lateral stalk subunit P2)
- RSL24D1 (ribosomal L24 domain containing 1)
- UBA52 (ubiquitin A-52 residue ribosomal protein fusion product 1)

Set: LARGE RIBOSOMAL SUBUNIT
